GO term: phosphoprotein phosphatase activity
Species: Escherichia coli K-12
Database: Gene Ontology annotations
Description: Catalysis of the reaction: a phosphoprotein + H2O = a protein + phosphate. Together with protein kinases, these enzymes control the state of phosphorylation of cellular proteins and thereby provide an important mechanism for regulating cellular activity.
Identifier: GO:0004721
Synonyms: phosphoprotein phosphohydrolase activity; protein phosphatase activity
Parent terms: is a phosphatase activity; is a catalytic activity, acting on a protein
Child terms with annotated genes: protein serine/threonine phosphatase activity (4); protein tyrosine phosphatase activity (2); protein tyrosine/serine/threonine phosphatase activity (2); protein histidine phosphatase activity (2)
Aspect: molecular function
Evidence codes: IBA biological aspect of ancestor; IDA direct assay; IEA electronic annotation; IMP mutant phenotype; ISM sequence model

Genes annotated directly (14):
- arcB (sensor histidine kinase ArcB): enables, IDA PMID:15838055; IDA PMID:9830034; IBA
- torS (sensor histidine kinase TorS): enables, IDA PMID:11274133; IBA
- phoQ (sensor histidine kinase PhoQ): enables, IDA PMID:27447896
- basS (sensor histidine kinase BasS): enables, IDA PMID:21811415
- rcsC (histidine kinase RcsC): enables, ISM PMID:29897834
- cheZ (chemotaxis protein CheZ): enables, IDA PMID:12080332; IDA PMID:17998207; IDA PMID:3313398; IBA
- glnL (protein histidine kinase NtrB): enables, IDA PMID:2874557
- cpxA (sensor histidine kinase CpxA): enables, IDA PMID:17259177; IDA PMID:9401031
- phoR (sensor histidine kinase PhoR): enables, IMP PMID:12533489; IEA; IBA
- barA (sensor histidine kinase BarA): enables, IDA PMID:16237014; IBA
- envZ (sensor histidine kinase EnvZ): enables, IDA PMID:2558046
- narX (sensor histidine kinase NarX): enables, IDA PMID:8473280
- phoA (alkaline phosphatase): enables, IDA PMID:8634266
- uhpB (sensor histidine kinase UhpB): enables, IDA PMID:11739766

Genes annotated directly: enables, IBA (4):
ppsR evgS aceK fliN

Complexes and other annotated entities (1):
- Chemotaxis phosphorelay complex CheY-CheZ: enables, IDA PMID:12080332

Further genes annotated to more specific terms (7):
cheY, pphB, pphA, wzb, sixA, etp, pphC
